Organism: Homo sapiens
Source: miEAA, NPInter mature

microRNAs (31):
hsa-miR-106a-3p hsa-miR-106b-3p hsa-miR-1226-3p hsa-miR-125b-2-3p hsa-miR-139-3p hsa-miR-149-3p hsa-miR-17-3p hsa-miR-20a-3p hsa-miR-20b-3p hsa-miR-3162-5p hsa-miR-3179 hsa-miR-3202 hsa-miR-379-3p hsa-miR-4297 hsa-miR-454-3p hsa-miR-486-3p hsa-miR-490-3p hsa-miR-500a-3p hsa-miR-519a-3p hsa-miR-519b-3p hsa-miR-519c-3p hsa-miR-519d-3p hsa-miR-520g-3p hsa-miR-520h hsa-miR-526b-3p
hsa-miR-619-3p hsa-miR-634 hsa-miR-675-3p hsa-miR-873-5p hsa-miR-875-3p hsa-miR-93-3p

microRNA set: TNFSF12
